# UTP and CTP dephosphorylation I

Organism: Homo sapiens
Source: HumanCyc, ConsensusPathDB

Genes (3):
CTPS1, CTPS2, NTPCR
